GABPB1 (GA binding protein transcription factor subunit beta 1)
Homo sapiens, TFLink, small-scale evidence

Targets (2):
- OXTR (oxytocin receptor): chromatin immunoprecipitation assay, inferred by curator [GTRD, TRRUST]; PMID 29087512, 27924024, 10218980
- RPS3A (ribosomal protein S3A): chromatin immunoprecipitation assay, inferred by curator [GTRD, TRRUST]; PMID 29087512, 12463423, 27924024
